Organism: Homo sapiens
Source: Harmonizome dataset HMDB Metabolites of Enzymes
Set type: metabolite
Association: protein-metabolite associations by manual literature curation
Measurement: association by literature curation

Genes (34):
- APOA1 (apolipoprotein A1)
- APOA4 (apolipoprotein A4)
- APOA5 (apolipoprotein A5)
- APOB (apolipoprotein B)
- APOC3 (apolipoprotein C3)
- APOE (apolipoprotein E)
- CD36 (CD36 molecule (CD36 blood group))
- CEL (carboxyl ester lipase)
- CES1 (carboxylesterase 1)
- CETP (cholesteryl ester transfer protein)
- CPT1A (carnitine palmitoyltransferase 1A)
- CPT1B (carnitine palmitoyltransferase 1B)
- CPT2 (carnitine palmitoyltransferase 2)
- DGAT1 (diacylglycerol O-acyltransferase 1)
- DGAT2 (diacylglycerol O-acyltransferase 2)
- LIPA (lipase A, lysosomal acid type)
- LIPC (lipase C, hepatic type)
- LIPE (lipase E, hormone sensitive type)
- LIPF (lipase F, gastric type)
- LIPG (lipase G, endothelial type)
- LPL (lipoprotein lipase)
- MGLL (monoglyceride lipase)
- MOGAT1 (monoacylglycerol O-acyltransferase 1)
- MOGAT2 (monoacylglycerol O-acyltransferase 2)
- MOGAT3 (monoacylglycerol O-acyltransferase 3)
- MTTP (microsomal triglyceride transfer protein)
- P4HB (prolyl 4-hydroxylase subunit beta)
- PLB1 (phospholipase B1)
- PNLIP (pancreatic lipase)
- PNLIPRP1 (pancreatic lipase related protein 1)
- PNLIPRP2 (pancreatic lipase related protein 2 (gene/pseudogene))
- PNPLA3 (patatin like domain 3, 1-acylglycerol-3-phosphate O-acyltransferase)
- PNPLA4 (patatin like domain 4, phospholipase and triacylglycerol lipase)
- SLC27A1 (solute carrier family 27 member 1)

Gene list: TG(18:3(6Z,9Z,12Z)/22:5(7Z,10Z,13Z,16Z,19Z)/20:4(5Z,8Z,11Z,14Z))
Link: http://www.hmdb.ca/metabolites/HMDB53226
